Organism: Canis lupus familiaris
Source: Gene Ontology annotations
Aspect: biological process
Evidence codes: IBA biological aspect of ancestor; IEA electronic annotation

Genes annotated directly (1):
- CEND1 (cell cycle exit and neuronal differentiation 1): involved in, IBA; IEA

GO term: radial glia guided migration of cerebellar granule cell
The inward migration of postmitotic granule cells along a radial glial cell from the external granule layer to the internal granule cell layer.
Identifier: GO:0021933
Parent terms: is a hindbrain radial glia guided cell migration
